# PMC5093088-NIHMS772958-supplement-11.docx-3-Supplementary Table 4 Apoptosis Related Genes Involved In SALL4 Transgenic Mouse And Human CD34 Cells 1 SALL4

Organism: Homo sapiens
Source: Enrichr library Rummagene transcription factors
Set type: gene sets mined from supplementary tables of open-access papers
Resource: https://rummagene.com/

Genes (28):
- COMMD3-BMI1 (COMMD3-BMI1 readthrough)
- HIP1 (huntingtin interacting protein 1)
- MAGED1 (MAGE family member D1)
- HNRNPK (heterogeneous nuclear ribonucleoprotein K)
- MDM4 (MDM4 regulator of p53)
- CARD9 (caspase recruitment domain family member 9)
- GDNF (glial cell derived neurotrophic factor)
- CYCS (cytochrome c, somatic)
- BMI1 (BMI1 proto-oncogene, polycomb ring finger)
- BAG6 (BAG cochaperone 6)
- FKBP8 (FKBP prolyl isomerase 8)
- LTA (lymphotoxin alpha)
- PTEN (phosphatase and tensin homolog)
- HIP1R (huntingtin interacting protein 1 related)
- CISH (cytokine inducible SH2 containing protein)
- DAD1 (defender against cell death 1)
- DAPK3 (death associated protein kinase 3)
- TNF (tumor necrosis factor)
- EXOG (exo/endonuclease G)
- BCL2 (BCL2 apoptosis regulator)
- FASTK (Fas activated serine/threonine kinase)
- PDCD4 (programmed cell death 4)
- CARD11 (caspase recruitment domain family member 11)
- ABL1 (ABL proto-oncogene 1, non-receptor tyrosine kinase)
- CUL3 (cullin 3)
- SPHK2 (sphingosine kinase 2)
- MAP3K12 (mitogen-activated protein kinase kinase kinase 12)
- TRO (trophinin)

Study: PMC5093088
